Niemann-Pick disease
Mus musculus, Alliance of Genome Resources disease annotations

A sphingoliidosis characterized by the accumulation of the lipid sphingomyelin in lysosomes in cells.

Identifier: DOID:14504
Synonyms: lipoid histiocytosis; Niemann Pick diseases; sphingomyelinase deficiencies; sphingomyelinase deficiency; sphingomyelinase deficiency disease; sphingomyelin lipidosis
Parent terms: is a sphingolipidosis; is a non-Langerhans-cell histiocytosis
Child terms with annotated genes: Niemann-Pick disease type A (1); Niemann-Pick disease type B (1); Niemann-Pick disease type C1 (2); Niemann-Pick disease type C2 (1)
Evidence codes: IEA electronic annotation; TAS traceable author statement

Associated genes (5):
- Smpd1 (sphingomyelin phosphodiesterase 1, acid lysosomal): implicated, TAS (Smpd1<tm1Esc>) PMID:12213735; TAS (Smpd1<tm1Esc>) PMID:7670466; TAS (Smpd1<tm1Esc>) PMID:11454988; 4 more | implicated via orthology, IEA based on SMPD1 (Hsa)
- fm (foam cell reticulosis): implicated, TAS (fm) PMID:970440
- Npc1l1 (NPC1 like intracellular cholesterol transporter 1): implicated via orthology, IEA based on NCR1 (Sce), ncr-1 (Cel)
- Npc2 (NPC intracellular cholesterol transporter 2): implicated, TAS (Npc2<tm1Plob>) PMID:23843985; TAS (Npc2<tm1Plob>) PMID:15071184 | implicated via orthology, IEA based on NPC2 (Hsa), Npc2a (Dme), Npc2b (Dme)
- Npc1 (NPC intracellular cholesterol transporter 1): implicated, TAS (Npc1<nmf164>) PMID:22048958; TAS (Npc1<m1N>) PMID:24391715; TAS (Npc1<m1N>) PMID:22163015; 14 more | implicated via orthology, IEA based on NCR1 (Sce), Npc1a (Dme), ncr-1 (Cel), ncr-2 (Cel)
